Cell type: Myofibroblast, Skin
Species: Homo sapiens
Database: CellMarker 2.0
Cell Ontology: CL:0000186
Papers: Cellular census of human fibrosis defines functionally distinct stromal cell types and states. Nature communications 2020 (PMID 32488016) | Single-cell RNA-seq reveals fibroblast heterogeneity and increased mesenchymal fibroblasts in human fibrotic skin diseases. Nature communications 2021 (PMID 34140509) | Myofibroblast transcriptome indicates SFRP2 hi fibroblast progenitors in systemic sclerosis skin. Nature communications 2021 (PMID 34282151)
Tissue: Skin
Condition: normal

Marker genes (15):
- ACTA2 (actin alpha 2, smooth muscle): experiment (PMID 34140509)
- CCL21 (C-C motif chemokine ligand 21): experiment (PMID 34140509)
- COL1A1 (collagen type I alpha 1 chain): experiment (PMID 34140509)
- ENG (endoglin): experiment (PMID 34140509)
- FNDC1 (fibronectin type III domain containing 1): experiment (PMID 34282151)
- KAT14 (lysine acetyltransferase 14): reported as ATAC2; experiment (PMID 32488016)
- KRT14 (keratin 14): experiment (PMID 34140509)
- KRY1: experiment (PMID 34140509)
- MAFB (MAF bZIP transcription factor B): experiment (PMID 32488016)
- MMP14 (matrix metallopeptidase 14): experiment (PMID 32488016)
- NRXN1 (neurexin 1): experiment (PMID 34140509)
- PTPRC (protein tyrosine phosphatase receptor type C): experiment (PMID 34140509)
- SCGB1B2P (secretoglobin family 1B member 2, pseudogene): experiment (PMID 34140509)
- SFRP4 (secreted frizzled related protein 4): experiment (PMID 34282151)
- TYRP1 (tyrosinase related protein 1): experiment (PMID 34140509)
